CUL1 (Homo sapiens): relations recorded in curated interaction databases (part 1 of 2)

CUL1 interacts with AATK (IntAct/BioGRID) [PMID 35384245]; ACAT1 (BioGRID) [PMID 21145461]; ACOXL (IntAct/BioGRID) [PMID 21145461]; ACTA1 (IntAct/BioGRID) [PMID 21145461]; ACTA2 (IntAct/BioGRID) [PMID 21145461]; ACTB (IntAct/BioGRID) [PMID 21145461]; ACTBL2 (IntAct/BioGRID) [PMID 21145461]; ACTR1A (IntAct/BioGRID) [PMID 21145461]; ADAMTS17 (IntAct/BioGRID) [PMID 21145461]; AGL (IntAct/BioGRID) [PMID 21145461]; AGO2 (IntAct/BioGRID) [PMID 21145461]; AGR2 (BioGRID) [PMID 30575818]; AHCY (IntAct/BioGRID) [PMID 21145461]; AIFM1 (IntAct/BioGRID) [PMID 21145461]; AIMP1 (IntAct/BioGRID) [PMID 21145461]; AIRE (BioGRID) [PMID 27365398]; AKAP8L (IntAct/BioGRID) [PMID 21145461]; AKT1 (BioGRID) [PMID 29103612]; AKT2 (BioGRID) [PMID 29103612]; AKT3 (BioGRID) [PMID 29103612]; ALYREF (IntAct/BioGRID) [PMID 21145461]; AMBRA1 (BioGRID) [PMID 34237211]; AMPD1 (IntAct/BioGRID) [PMID 21145461]; ANKHD1 (HPRD) [PMID 14743216]; ANKRD28 (BioGRID) [PMID 35831314].
CUL1 interacts with ANKRD39 (BioGRID) [PMID 33961781]; AOC1 (IntAct) [PMID 21145461]; ARF1 (DIP) [PMID 21572988]; ARHGAP24 (BioGRID) [PMID 36168627]; ARID1A (BioGRID) [PMID 26400522]; ARIH1 (IntAct/BioGRID) [PMID 21145461, 24076655, 27565346, 28514442, 33961781, 35831314]; ASB2 (BioGRID) [PMID 21119685]; ASF1A (BioGRID) [PMID 24700029]; ASPSCR1 (BioGRID) [PMID 28152074]; ATAD3A (IntAct/BioGRID) [PMID 21145461]; ATF1 (BioGRID) [PMID 21145461]; ATP5F1A (IntAct/BioGRID) [PMID 21145461]; ATXN3 (BioGRID) [PMID 28180282, 30685895]; AURKB (BioGRID) [PMID 31586073]; BABAM2 (IntAct) [PMID 19615732]; BAG3 (BioGRID) [PMID 34237211]; BAG4 (IntAct/BioGRID) [PMID 21145461]; BCAS2 (IntAct/BioGRID) [PMID 21145461]; BCL6 (IntAct/DIP) [PMID 22113614, 30190310]; BMAL1 (BioGRID) [PMID 29871923]; BMI1 (IntAct) [PMID 34316702]; BMP8B (IntAct/BioGRID) [PMID 21145461]; BORA (BioGRID) [PMID 18378770]; BRAP (BioGRID) [PMID 23554956]; BRD4 (BioGRID) [PMID 28805820, 32416067].
CUL1 interacts with BRD7 (BioGRID) [PMID 30940648]; BRIX1 (IntAct/BioGRID) [PMID 21145461]; BTG1 (BioGRID) [PMID 22975506]; BTG2 (BioGRID) [PMID 22975506]; BTRC (IntAct/DIP/BioGRID/HPRD) [PMID 9990852, 10023660, 10066435, 10531035, 10644755, 10713156 and 36 more]; C1QBP (IntAct/BioGRID) [PMID 21145461]; C7orf50 (IntAct/BioGRID) [PMID 21145461]; C9orf78 (BioGRID) [PMID 35241646]; CA2 (IntAct/BioGRID) [PMID 21145461]; CACNA1C (IntAct/BioGRID) [PMID 21145461]; CACYBP (BioGRID) [PMID 31754404]; CALD1 (IntAct) [PMID 21145461]; CALM1 (BioGRID) [PMID 21145461]; CALM2 (BioGRID) [PMID 21145461]; CALM3 (BioGRID) [PMID 21145461]; CAND1 (BIND/IntAct/DIP/BioGRID/HPRD) [PMID 12504025, 12504026, 12609982, 12684064, 12706828, 15537541 and 27 more]; CAND2 (BioGRID) [PMID 21169563, 23951410, 29103612, 29499133]; CAPRIN1 (IntAct/BioGRID) [PMID 21145461, 34644148]; CARM1 (IntAct/BioGRID) [PMID 21145461, 34480022]; CBR1 (IntAct/BioGRID) [PMID 21145461]; CBX3 (BioGRID) [PMID 21145461]; CCDC146 (IntAct/BioGRID) [PMID 21145461]; CCDC168 (BioGRID) [PMID 21145461]; CCDC22 (IntAct/BioGRID) [PMID 23563313, 35831314]; CCDC6 (IntAct/BioGRID) [PMID 23108047].
CUL1 interacts with CCDC8 (DIP) [PMID 21572988]; CCNA1 (IntAct/BioGRID) [PMID 9663463, 21145461]; CCNA2 (IntAct/BioGRID) [PMID 16209941, 21145461, 26496610, 33422522]; CCND1 (DIP/BioGRID) [PMID 9736735, 17081987, 17205132, 18650423, 19412162]; CCNF (IntAct/DIP/BioGRID) [PMID 20596027, 21640084, 22632967, 23319600, 28954236, 29103612 and 5 more]; CCNL1 (BioGRID) [PMID 36278408]; CCNY (IntAct/BioGRID) [PMID 24794231]; CCP110 (DIP) [PMID 20596027]; CCT2 (IntAct/DIP/BioGRID) [PMID 21145461, 21572988]; CCT3 (DIP) [PMID 21572988]; CCT4 (BioGRID) [PMID 21145461]; CCT6A (DIP) [PMID 21572988]; CCT6B (DIP) [PMID 21572988]; CCT7 (DIP) [PMID 21572988]; CCT8 (IntAct/BioGRID) [PMID 21145461]; CD274 (BioGRID) [PMID 29160310]; CDC20 (BioGRID) [PMID 27780719]; CDC25A (BioGRID) [PMID 12234927, 14603323, 14681206, 14752276, 15536641, 27432908]; CDC25B (BioGRID) [PMID 27432908]; CDC34 (IntAct/BioGRID/HPRD) [PMID 10713156, 11032804, 11675391, 16123592, 18851830, 19945379 and 3 more]; CDC42 (BioGRID) [PMID 31871319]; CDC5L (IntAct/BioGRID) [PMID 20467437, 21145461]; CDC73 (BioGRID) [PMID 27462432]; CDCA3 (BioGRID/HPRD) [PMID 12679038]; CDK1 (IntAct/BioGRID) [PMID 21145461, 36736316].
CUL1 interacts with CDK2 (IntAct/BioGRID) [PMID 9636170, 16209941, 21145461, 26186194, 28514442, 35831314]; CDK3 (IntAct/BioGRID) [PMID 21145461]; CDK4 (IntAct/BioGRID) [PMID 21145461]; CDK5RAP2 (DIP) [PMID 25503564]; CDK9 (BioGRID/HPRD) [PMID 11689688, 12861003]; CDKN1A (BioGRID) [PMID 9736735]; CDKN1B (IntAct/DIP/BioGRID) [PMID 10559916, 11961546, 16209941, 18805092, 22959436, 34237211 and 1 more]; CDKN2A (BioGRID) [PMID 34237211]; CDT1 (BioGRID) [PMID 12840033, 30018425]; CENPE (BioGRID) [PMID 19779646]; CENPW (BioGRID) [PMID 29863914]; CEP68 (IntAct/DIP) [PMID 25503564]; CFAP410 (BioGRID) [PMID 32891887]; CFL1 (BioGRID) [PMID 35271311]; CFLAR (BioGRID) [PMID 32313199]; CFTR (IntAct) [PMID 35156780, 36012204]; CHEK1 (IntAct/BioGRID/HPRD) [PMID 16137618, 17290223, 19808933, 23109433, 30428154, 34237211]; CHEK2 (BioGRID) [PMID 23109433]; CHUK (BioGRID/HPRD) [PMID 14743216, 17914462, 36736316]; CIRBP (IntAct/BioGRID) [PMID 21145461]; CKB (IntAct/BioGRID) [PMID 21145461]; CKS1B (IntAct/BioGRID) [PMID 16209941, 18805092, 19786724, 21145461, 28514442, 33961781]; CLPX (IntAct/BioGRID) [PMID 21145461]; CLTC (IntAct/BioGRID) [PMID 21145461]; CLTCL1 (IntAct/BioGRID) [PMID 21145461].
CUL1 interacts with CLU (BioGRID) [PMID 20068069]; COMMD1 (BIND/IntAct/BioGRID/HPRD) [PMID 14685242, 21778237, 27677741]; COMMD8 (IntAct/BioGRID) [PMID 23563313, 35831314]; COP1 (BioGRID) [PMID 19295130]; COPS2 (IntAct/BioGRID) [PMID 11337588, 11967155, 16036220, 16045761, 21145461, 26976604 and 2 more]; COPS3 (IntAct/BioGRID) [PMID 16036220, 19295130, 21145461, 29103612]; COPS4 (IntAct/DIP/BioGRID) [PMID 16036220, 19295130, 21145461, 23314863, 29103612]; COPS5 (IntAct/BioGRID) [PMID 16036220, 18850735, 19141280, 19615732, 21145461, 21249194 and 16 more]; COPS6 (IntAct/BioGRID/HPRD) [PMID 11337588, 19295130, 19615732, 21145461, 22474075, 29103612 and 1 more]; COPS7A (IntAct/BioGRID) [PMID 12628923, 21145461, 27833851, 29103612]; COPS7B (IntAct/BioGRID) [PMID 21145461, 27833851, 29103612]; COPS8 (IntAct/BioGRID) [PMID 18173839, 21145461, 22959436, 29103612, 35831314]; COPS9 (IntAct/BioGRID) [PMID 21145461, 23776465]; CORO7 (IntAct/BioGRID) [PMID 21130766]; CPN2 (IntAct/BioGRID) [PMID 21145461]; CRBN (BioGRID) [PMID 29370161]; CREB3L3 (BioGRID) [PMID 27029215]; CRMP1 (BioGRID) [PMID 22863883]; CRY1 (IntAct/BioGRID) [PMID 17463251, 25756610, 28514442, 33961781, 34237211]; CRY2 (IntAct/BioGRID) [PMID 17463251]; CSDE1 (BioGRID) [PMID 22863883]; CSF1R (IntAct/BioGRID) [PMID 35384245]; CSN1S1 (BioGRID) [PMID 22474075]; CSN2 (BioGRID) [PMID 21903097]; CST6 (IntAct/BioGRID) [PMID 28514442].
CUL1 interacts with CTNNB1 (IntAct/BioGRID) [PMID 10713156, 18805092]; CTPS1 (IntAct/BioGRID) [PMID 21145461]; CUL2 (DIP/BioGRID) [PMID 19617556, 21572988, 35831314]; CUL3 (IntAct/DIP/BioGRID) [PMID 19617556, 21145461, 26344197, 35563538, 35831314]; CUL4A (IntAct/DIP/BioGRID) [PMID 17079684, 19617556, 21145461, 32235678]; CUL4B (DIP) [PMID 19617556]; CUL5 (IntAct/DIP/BioGRID) [PMID 19037258, 19617556, 21145461]; CUL7 (IntAct/DIP) [PMID 21145461, 21572988]; CUX1 (BioGRID) [PMID 34237211]; DAB2IP (BioGRID) [PMID 24912918]; DARS1 (IntAct/BioGRID) [PMID 21145461]; DAZAP1 (IntAct/BioGRID) [PMID 21145461]; DBNL (BioGRID) [PMID 21145461]; DCAF1 (BioGRID) [PMID 18606781]; DCAF12 (BioGRID) [PMID 34237211]; DCUN1D1 (IntAct/DIP/BioGRID) [PMID 18826954, 19617556, 21145461, 21247897, 21813641, 23201271 and 7 more]; DCUN1D2 (IntAct/DIP/BioGRID) [PMID 19617556, 23201271, 26906416]; DCUN1D3 (IntAct/DIP/BioGRID) [PMID 19617556, 23201271, 25349211, 26906416, 27542266]; DCUN1D4 (BioGRID) [PMID 23201271, 26906416, 28581483]; DCUN1D5 (BioGRID) [PMID 23201271, 24192928, 26906416]; DCX (IntAct/BioGRID) [PMID 26186194, 28514442]; DDB1 (IntAct/DIP/BioGRID) [PMID 21145461, 22474075, 23314863]; DDIT3 (BioGRID) [PMID 23213463]; DDX1 (IntAct/BioGRID) [PMID 21145461, 29395067]; DDX17 (IntAct/BioGRID) [PMID 21145461].
CUL1 interacts with DDX18 (IntAct/BioGRID) [PMID 21145461]; DDX39B (IntAct) [PMID 21145461]; DDX3X (IntAct/BioGRID) [PMID 21145461]; DDX5 (IntAct/BioGRID) [PMID 21145461]; DDX56 (IntAct/BioGRID) [PMID 21145461]; DEPTOR (BioGRID) [PMID 22017875]; DFFB (BioGRID) [PMID 21145461]; DHX15 (IntAct/BioGRID) [PMID 21145461]; DHX30 (IntAct/BioGRID) [PMID 21145461]; DHX9 (IntAct/BioGRID) [PMID 21145461]; DKK4 (IntAct/BioGRID) [PMID 28514442]; DLAT (IntAct/BioGRID) [PMID 21145461]; DLC1 (BioGRID) [PMID 24082123]; DLEU2 (BioGRID) [PMID 28977802]; DLG5 (BioGRID) [PMID 31787846]; DLGAP3 (IntAct/BioGRID) [PMID 21145461]; DNAJA1 (IntAct/BioGRID) [PMID 21145461]; DNAJC10 (IntAct/BioGRID) [PMID 21145461]; DNAJC9 (IntAct/BioGRID) [PMID 21145461]; DNMT3B (BioGRID) [PMID 20847044]; DOCK1 (IntAct/BioGRID) [PMID 21145461]; DRG2 (BioGRID) [PMID 22450327]; DUSP1 (IntAct) [PMID 16286470]; DVL2 (BioGRID) [PMID 34299191]; DYNLL1 (IntAct/BioGRID) [PMID 21145461].
CUL1 interacts with E2F1 (BioGRID/HPRD) [PMID 10559858]; EBNA1BP2 (IntAct/BioGRID) [PMID 21145461]; ECM1 (IntAct/BioGRID) [PMID 28514442]; EED (BioGRID) [PMID 24457600]; EEF1A1 (IntAct/BioGRID) [PMID 21145461]; EEF1A2 (IntAct/BioGRID) [PMID 21145461]; EEF1B2 (IntAct/BioGRID) [PMID 21145461]; EEF1D (IntAct/BioGRID) [PMID 21145461]; EEF1G (IntAct/BioGRID) [PMID 21145461]; EEF2 (IntAct/BioGRID) [PMID 21145461]; EFCC1 (IntAct/BioGRID) [PMID 21145461]; EID1 (IntAct/BioGRID) [PMID 28514442]; EIF3L (IntAct/BioGRID) [PMID 21145461]; EIF4A1 (BioGRID) [PMID 21145461]; EIF4A3 (IntAct/BioGRID) [PMID 21145461]; EIF4ENIF1 (BioGRID) [PMID 34133714]; EIF6 (IntAct/BioGRID) [PMID 21145461]; ELAVL1 (IntAct/BioGRID) [PMID 21145461]; ENC1 (IntAct) [PMID 30190310]; ENO1 (IntAct/BioGRID) [PMID 21145461]; ENO2 (IntAct/BioGRID) [PMID 21145461]; EP300 (BioGRID) [PMID 33742100]; EPRS1 (IntAct/BioGRID) [PMID 21145461]; EPS8 (DIP) [PMID 23314863]; EPSTI1 (IntAct/BioGRID) [PMID 21145461].
CUL1 interacts with ESR1 (BioGRID) [PMID 23770852]; EWSR1 (IntAct/BioGRID) [PMID 21145461]; EXD3 (IntAct/BioGRID) [PMID 21145461]; EZH2 (BioGRID) [PMID 24469040]; FAF1 (IntAct/BioGRID) [PMID 18775313, 22730322, 28443643]; FAF2 (IntAct/BioGRID) [PMID 18775313]; FAM98A (IntAct/BioGRID) [PMID 21145461]; FARSA (IntAct/BioGRID) [PMID 21145461]; FAU (IntAct/BioGRID) [PMID 21145461]; FBF1 (IntAct/BioGRID) [PMID 21145461]; FBH1 (IntAct/BioGRID/HPRD) [PMID 11956208, 15118074, 21145461, 23319600, 29103612]; FBXL12 (IntAct/BioGRID) [PMID 18660753, 21145461, 23324393, 26124079, 29103612, 35813202]; FBXL14 (IntAct/BioGRID) [PMID 21145461, 28514442, 29103612, 33961781]; FBXL15 (IntAct/BioGRID) [PMID 21145461, 21572392, 26186194, 28514442, 29103612, 29695787 and 2 more]; FBXL17 (IntAct/BioGRID) [PMID 21145461, 24035498, 27234298, 29103612, 30190310, 31560077]; FBXL18 (IntAct/BioGRID) [PMID 21145461, 29103612]; FBXL19 (IntAct/BioGRID) [PMID 22660580, 29103612]; FBXL2 (IntAct/BioGRID) [PMID 22399757, 26790640, 28614300, 29103612, 34635651]; FBXL20 (BioGRID) [PMID 22939629, 25593308, 29103612]; FBXL21P (BioGRID) [PMID 24085301, 32937135]; FBXL22 (IntAct/BioGRID) [PMID 22972877]; FBXL3 (BioGRID/HPRD) [PMID 10531035, 22268729, 24085301, 29103612]; FBXL4 (BioGRID) [PMID 32877691]; FBXL5 (IntAct/BioGRID) [PMID 19762596, 19762597, 22268729, 24157836, 24778179, 25249620 and 4 more]; FBXL6 (BioGRID) [PMID 29103612, 32576198].
CUL1 interacts with FBXL7 (BioGRID) [PMID 25654763]; FBXL8 (IntAct/BioGRID) [PMID 21145461, 29103612]; FBXO10 (IntAct/BioGRID) [PMID 21145461, 23319600, 29103612]; FBXO11 (IntAct/DIP/BioGRID/HPRD) [PMID 17098746, 21145461, 22113614, 23319600, 29103612, 33961781]; FBXO15 (HPRD) [PMID 12665572]; FBXO16 (BioGRID) [PMID 30714168]; FBXO17 (IntAct/BioGRID) [PMID 18203720, 21145461, 26186194, 28514442, 29103612, 33961781]; FBXO2 (BioGRID/HPRD) [PMID 12140560, 18203720, 21135578, 23319600, 29103612, 34515398]; FBXO21 (IntAct/BioGRID) [PMID 21145461, 26085330, 26631746, 29103612]; FBXO22 (IntAct/BioGRID) [PMID 21145461, 22268729, 29103612, 29945959, 31217475, 32249768]; FBXO24 (BioGRID) [PMID 25582197]; FBXO25 (IntAct/BioGRID/HPRD) [PMID 16278047, 16714087, 20473970]; FBXO27 (BioGRID) [PMID 18203720, 21640084]; FBXO28 (BioGRID) [PMID 27754753, 29103612, 31678254, 36115843]; FBXO3 (IntAct/BioGRID) [PMID 18809579, 21145461, 29103612, 32891887, 33961781, 36044955]; FBXO30 (IntAct/BioGRID) [PMID 21145461, 29103612]; FBXO31 (IntAct/DIP/BioGRID) [PMID 16357137, 19412162, 21145461, 23319600, 23469015, 26124108 and 4 more]; FBXO32 (BioGRID/HPRD) [PMID 11717410, 26753747, 29103612]; FBXO33 (IntAct/BioGRID/HPRD) [PMID 16797541, 21145461, 29103612]; FBXO34 (IntAct/BioGRID) [PMID 22268729, 28514442, 29103612]; FBXO38 (BioGRID) [PMID 29103612, 30804394, 31269066, 35813202]; FBXO4 (IntAct/BioGRID/HPRD) [PMID 10531035, 16278047, 17353931, 22013077, 22268729, 23108047 and 4 more]; FBXO40 (IntAct/BioGRID) [PMID 28514442, 33961781]; FBXO42 (IntAct/BioGRID) [PMID 19509332, 21145461, 28514442, 29103612, 31549767, 33961781 and 2 more]; FBXO44 (IntAct/BioGRID) [PMID 17215248, 18203720, 21145461, 21640084, 25970626, 26186194 and 3 more].
CUL1 interacts with FBXO45 (BioGRID) [PMID 29103612]; FBXO46 (BioGRID) [PMID 23319600, 29103612, 35813202]; FBXO5 (BioGRID) [PMID 29103612]; FBXO6 (IntAct/BioGRID) [PMID 17215248, 17494702, 18203720, 21640084, 22268729, 23108047 and 7 more]; FBXO7 (IntAct/BioGRID/HPRD) [PMID 10531035, 15145941, 16278047, 18495667, 21145461, 26496610 and 7 more]; FBXO8 (BioGRID) [PMID 18094045]; FBXO9 (IntAct/BioGRID) [PMID 21145461, 29103612]; FBXW11 (IntAct/DIP/BioGRID/HPRD) [PMID 10230406, 10321728, 10644755, 14603323, 14743216, 18354482 and 14 more]; FBXW2 (IntAct/BioGRID/HPRD) [PMID 10531035, 14603323, 19398581, 21145461, 22268729, 23108047 and 4 more]; FBXW4 (IntAct/BioGRID/HPRD) [PMID 14603323, 23658844, 25143387, 25515538, 29103612]; FBXW5 (IntAct/DIP/BioGRID) [PMID 14603323, 21145461, 23314863, 23319600, 25143387, 25515538 and 2 more]; FBXW7 (IntAct/BioGRID/HPRD) [PMID 11565034, 11585921, 14603323, 21145461, 21205095, 22388891 and 21 more]; FBXW8 (IntAct/DIP/BioGRID) [PMID 17205132, 21145461, 21572988, 21946088, 22268729, 25515538 and 2 more]; FBXW9 (IntAct/BioGRID) [PMID 21145461, 29103612, 33961781]; FTSJ3 (IntAct/BioGRID) [PMID 21145461]; FUS (IntAct/BioGRID) [PMID 21145461]; FXR1 (BioGRID) [PMID 29142209]; FZR1 (BioGRID) [PMID 23972993, 33306668]; G3BP1 (IntAct/BioGRID) [PMID 21145461]; G3BP2 (IntAct/BioGRID) [PMID 21145461]; GABRB1 (IntAct/BioGRID) [PMID 21145461]; GAPDH (IntAct/BioGRID) [PMID 21145461]; GATA2 (BioGRID) [PMID 25670854]; GCM1 (BioGRID) [PMID 15640526]; GFI1 (BioGRID) [PMID 31289136].
CUL1 interacts with GHR (BioGRID) [PMID 25505247]; GLMN (IntAct/BioGRID) [PMID 22405651, 22748924, 28514442, 33961781, 35831314]; GNL3 (IntAct/BioGRID) [PMID 21145461]; GNS (IntAct/BioGRID) [PMID 28514442]; GPATCH4 (IntAct/BioGRID) [PMID 21145461]; GPS1 (IntAct/DIP/BioGRID/HPRD) [PMID 11337588, 16036220, 21145461, 21169563, 23314863, 29103612 and 2 more]; GREB1 (BioGRID) [PMID 35831314]; GRSF1 (IntAct/BioGRID) [PMID 21145461]; GRWD1 (IntAct/BioGRID) [PMID 21145461]; GTF3C5 (IntAct/BioGRID) [PMID 21145461]; GYS1 (IntAct/BioGRID) [PMID 21145461]; H1-10 (IntAct/BioGRID) [PMID 21145461]; H1-2 (IntAct/BioGRID) [PMID 21145461]; H2AC11 (BioGRID) [PMID 21145461]; H2AC13 (BioGRID) [PMID 21145461]; H2AC14 (BioGRID) [PMID 21145461]; H2AC15 (BioGRID) [PMID 21145461]; H2AC16 (BioGRID) [PMID 21145461]; H2AC17 (BioGRID) [PMID 21145461]; H2AC4 (BioGRID) [PMID 21145461]; H2AC8 (BioGRID) [PMID 21145461]; H2BC13 (IntAct/BioGRID) [PMID 21145461]; H2BC21 (IntAct/BioGRID) [PMID 21145461]; H4C1 (BioGRID) [PMID 22863883, 30804502]; H4C11 (BioGRID) [PMID 22863883, 30804502].
CUL1 interacts with H4C12 (BioGRID) [PMID 22863883, 30804502]; H4C13 (BioGRID) [PMID 22863883, 30804502]; H4C14 (BioGRID) [PMID 22863883, 30804502]; H4C15 (BioGRID) [PMID 22863883, 30804502]; H4C16 (BioGRID) [PMID 22863883, 30804502]; H4C2 (BioGRID) [PMID 22863883, 30804502]; H4C3 (BioGRID) [PMID 22863883, 30804502]; H4C4 (BioGRID) [PMID 22863883, 30804502]; H4C5 (BioGRID) [PMID 22863883, 30804502]; H4C6 (BioGRID) [PMID 22863883, 30804502]; H4C8 (BioGRID) [PMID 22863883, 30804502]; H4C9 (BioGRID) [PMID 22863883, 30804502]; HAL (IntAct/BioGRID) [PMID 28514442, 33961781]; HBZ (BioGRID) [PMID 27697867]; HDAC6 (BioGRID) [PMID 28599312]; HDLBP (BioGRID) [PMID 36244648]; HERC5 (BioGRID) [PMID 35671810]; HES1 (BioGRID) [PMID 29070679]; HIPK2 (BioGRID/HPRD) [PMID 18765672]; HNRNPA0 (IntAct/BioGRID) [PMID 21145461]; HNRNPA1 (IntAct/BioGRID) [PMID 21145461]; HNRNPA2B1 (IntAct/BioGRID) [PMID 21145461]; HNRNPA3 (IntAct/BioGRID) [PMID 21145461]; HNRNPAB (IntAct/BioGRID) [PMID 21145461]; HNRNPC (IntAct/BioGRID) [PMID 21145461].
CUL1 interacts with HNRNPCL1 (IntAct/BioGRID) [PMID 21145461]; HNRNPD (IntAct/BioGRID) [PMID 21145461]; HNRNPDL (IntAct/BioGRID) [PMID 21145461]; HNRNPF (IntAct/BioGRID) [PMID 21145461]; HNRNPH1 (IntAct/BioGRID) [PMID 21145461]; HNRNPH2 (BioGRID) [PMID 21145461]; HNRNPH3 (IntAct/BioGRID) [PMID 21145461]; HNRNPK (IntAct/BioGRID) [PMID 21145461]; HNRNPL (IntAct/BioGRID) [PMID 21145461, 34333526]; HNRNPM (IntAct/BioGRID) [PMID 21145461]; HNRNPR (IntAct/BioGRID) [PMID 21145461]; HNRNPU (IntAct/BioGRID) [PMID 21145461]; HNRNPUL1 (IntAct/BioGRID) [PMID 21145461]; HOOK1 (BioGRID) [PMID 34133714]; HP1BP3 (IntAct/BioGRID) [PMID 21145461]; HSD17B10 (IntAct/BioGRID) [PMID 21145461]; HSP90AA1 (IntAct/BioGRID) [PMID 21145461, 22939624]; HSP90AA2P (IntAct) [PMID 21145461]; HSP90AB1 (IntAct/BioGRID) [PMID 21145461, 22939624]; HSP90AB2P (IntAct/BioGRID) [PMID 21145461]; HSP90B1 (IntAct/BioGRID) [PMID 21145461]; HSPA1A (BioGRID) [PMID 21145461]; HSPA1B (BioGRID) [PMID 21145461]; HSPA1L (IntAct/BioGRID) [PMID 21145461]; HSPA4 (IntAct/BioGRID) [PMID 12684064, 21145461].
CUL1 interacts with HSPA5 (IntAct/BioGRID) [PMID 21145461]; HSPA6 (IntAct/BioGRID) [PMID 21145461]; HSPA7 (IntAct/BioGRID) [PMID 21145461]; HSPA8 (IntAct/BioGRID) [PMID 21145461]; HSPA9 (IntAct/BioGRID) [PMID 21145461]; HSPD1 (BioGRID) [PMID 12684064]; IDS (IntAct/BioGRID) [PMID 26186194, 28514442, 33961781]; IGF2BP1 (IntAct/BioGRID) [PMID 21145461]; IGHV3OR15-7 (BioGRID) [PMID 21145461]; IKBKB (BioGRID/HPRD) [PMID 14743216, 19656241, 35831314]; IKBKE (HPRD) [PMID 14743216]; IKBKG (BioGRID/HPRD) [PMID 14743216, 19656241]; ILF2 (IntAct/BioGRID) [PMID 21145461]; ILF3 (IntAct/BioGRID) [PMID 21145461]; ILK (BioGRID) [PMID 21145461]; INAVA (IntAct/BioGRID) [PMID 29420262]; ING3 (BioGRID) [PMID 19935701]; IQGAP2 (BioGRID/HPRD) [PMID 14743216, 35831314]; IRAK1 (BioGRID) [PMID 22851693]; IRF3 (BioGRID) [PMID 17015689]; IRS1 (BioGRID) [PMID 30240640]; IRS4 (IntAct/BioGRID) [PMID 21145461]; KARS1 (IntAct/BioGRID) [PMID 21145461]; KCNH2 (IntAct/BioGRID) [PMID 21145461]; KCNMA1 (BioGRID) [PMID 29370161].
CUL1 interacts with KDM2B (BioGRID) [PMID 17704768, 26725323]; KDM4A (IntAct/BioGRID) [PMID 21757720, 23871696]; KDR (BioGRID) [PMID 22711876]; KEAP1 (IntAct) [PMID 30190310]; KHDRBS2 (IntAct/BioGRID) [PMID 28514442, 33961781]; KHNYN (IntAct/BioGRID) [PMID 30659753]; KHSRP (IntAct/BioGRID) [PMID 21145461]; KIF23 (BioGRID) [PMID 31586073]; KIF5C (IntAct/BioGRID) [PMID 21145461]; KIR3DX1 (IntAct/BioGRID) [PMID 21145461]; KLF4 (BioGRID) [PMID 26087183]; KLHL12 (IntAct/BioGRID) [PMID 27716508, 30190310]; KLHL13 (IntAct) [PMID 30190310]; KLHL25 (IntAct) [PMID 30190310]; KLHL4 (IntAct) [PMID 30190310]; KMT2E (IntAct/BioGRID) [PMID 21145461]; KMT5A (BioGRID) [PMID 26666832]; KPNA1 (IntAct/BioGRID) [PMID 21145461]; KPNA2 (BioGRID/HPRD) [PMID 14743216, 21145461, 35831314]; KRT1 (IntAct/BioGRID) [PMID 21145461]; KRT10 (IntAct/BioGRID) [PMID 21145461]; KRT13 (IntAct/BioGRID) [PMID 21145461]; KRT14 (IntAct/BioGRID) [PMID 21145461]; KRT16 (IntAct/BioGRID) [PMID 21145461]; KRT2 (IntAct/BioGRID) [PMID 21145461].
CUL1 interacts with KRT24 (IntAct/BioGRID) [PMID 21145461]; KRT5 (IntAct/BioGRID) [PMID 21145461]; KRT6A (IntAct/BioGRID) [PMID 21145461]; KRT6B (IntAct/BioGRID) [PMID 21145461]; KRT6C (IntAct/BioGRID) [PMID 21145461]; KRT75 (IntAct/BioGRID) [PMID 21145461]; KRT9 (IntAct/BioGRID) [PMID 21145461]; KYAT3 (IntAct/BioGRID) [PMID 21145461]; LARP1 (IntAct/BioGRID) [PMID 21145461]; LATS1 (BioGRID) [PMID 32460168]; LGALS3BP (IntAct/BioGRID) [PMID 21145461]; LGALS8 (IntAct/BioGRID) [PMID 21145461]; LMNA (BioGRID) [PMID 32344865]; LONP1 (IntAct/BioGRID) [PMID 21145461]; LPAR6 (HPRD) [PMID 14743216]; LPIN1 (BioGRID) [PMID 28049764]; LRPPRC (BioGRID/HPRD) [PMID 14743216, 35831314]; LRRK2 (IntAct) [PMID 31046837]; LRWD1 (BioGRID) [PMID 31160578, 34237211]; LUC7L3 (IntAct/BioGRID) [PMID 21145461]; LYAR (IntAct/BioGRID) [PMID 21145461]; MAGEC2 (BioGRID) [PMID 26540345]; MAGI3 (BioGRID) [PMID 35864508]; MAP3K7 (BioGRID) [PMID 33962073]; MAPK1 (BioGRID) [PMID 34703820].
CUL1 interacts with MAPT (IntAct) [PMID 35063084]; MARS1 (IntAct/BioGRID) [PMID 21145461]; MATR3 (IntAct/BioGRID) [PMID 21145461, 29884807]; MBD3 (BioGRID) [PMID 33016927]; MCC (IntAct/HPRD) [PMID 14743216, 17353931]; MCL1 (BioGRID) [PMID 28522751, 28776569]; MDM2 (IntAct/BioGRID) [PMID 20708156, 24804778]; MED6 (IntAct/DIP/BioGRID) [PMID 22479149]; MEN1 (BioGRID) [PMID 34237211]; MMD (BioGRID) [PMID 33549845]; MPP2 (IntAct/BioGRID) [PMID 21145461]; MRM3 (IntAct/BioGRID) [PMID 21145461]; MRPL11 (IntAct/BioGRID) [PMID 21145461]; MRPL12 (IntAct/BioGRID) [PMID 21145461]; MRPL19 (IntAct/BioGRID) [PMID 21145461]; MRPL49 (IntAct/BioGRID) [PMID 21145461]; MRPS22 (IntAct/BioGRID) [PMID 21145461]; MRPS23 (IntAct/BioGRID) [PMID 21145461]; MRPS26 (IntAct/BioGRID) [PMID 21145461]; MRPS27 (IntAct/BioGRID) [PMID 21145461]; MSI2 (BioGRID) [PMID 35073459]; MTIF2 (BioGRID/HPRD) [PMID 14743216, 35831314]; MTREX (BioGRID) [PMID 21145461]; MTSS1 (BioGRID) [PMID 24318128]; MTX2 (HPRD) [PMID 14743216].
CUL1 interacts with MXI1 (BioGRID) [PMID 29507620]; MYBBP1A (IntAct/BioGRID) [PMID 21145461]; MYBPC3 (IntAct/BioGRID) [PMID 21145461]; MYC (BioGRID) [PMID 12769844, 29467282]; MYH10 (IntAct/BioGRID) [PMID 21145461]; MYH3 (IntAct/BioGRID) [PMID 21145461]; MYH9 (IntAct/BioGRID) [PMID 21145461]; MYL12B (IntAct/BioGRID) [PMID 21145461]; MYL6 (BioGRID) [PMID 21145461]; MYL6B (BioGRID) [PMID 21145461]; MYO1A (IntAct/BioGRID) [PMID 21145461]; MYO1B (IntAct/BioGRID) [PMID 21145461]; MYO1D (IntAct/BioGRID) [PMID 21145461]; MYO1E (IntAct/BioGRID) [PMID 21145461]; N4BP1 (BioGRID) [PMID 31319543]; NABP2 (BioGRID) [PMID 25249620]; NAP1L1 (IntAct/BioGRID) [PMID 21145461]; NAP1L2 (IntAct/BioGRID) [PMID 21145461]; NAP1L4 (IntAct/BioGRID) [PMID 21145461]; NAT10 (IntAct/BioGRID) [PMID 21145461]; NCBP1 (IntAct/BioGRID) [PMID 21145461]; NCBP2 (IntAct/BioGRID) [PMID 21145461]; NCL (IntAct/BioGRID) [PMID 21145461]; NEDD4 (BioGRID) [PMID 24657926]; NEDD8 (IntAct/DIP/BioGRID/HPRD) [PMID 10713156, 10772955, 16503656, 17318178, 18264111, 18274552 and 10 more].
CUL1 interacts with NEFH (IntAct/BioGRID) [PMID 28514442]; NEXN (IntAct/BioGRID) [PMID 21145461]; NF2 (BioGRID) [PMID 34237211]; NFKB1 (BioGRID/HPRD) [PMID 14743216, 35831314]; NFKB2 (BioGRID/HPRD) [PMID 14743216, 35831314]; NFKBIA (IntAct/DIP/BioGRID/HPRD) [PMID 10066435, 10644755, 10713156, 11027288, 11483504, 11490016 and 5 more]; NFKBIB (DIP/BioGRID/HPRD) [PMID 14743216, 35831314]; NFKBIE (DIP/HPRD) [PMID 14743216]; NKRF (IntAct/BioGRID) [PMID 21145461]; NLK (BioGRID/HPRD) [PMID 18765672]; NLRP3 (BioGRID) [PMID 30653357]; NOP2 (IntAct/BioGRID) [PMID 21145461]; NPC1 (BioGRID) [PMID 33144569]; NPM1 (IntAct/BioGRID) [PMID 21145461]; NR1D2 (BIND/HPRD) [PMID 15604093]; NSFL1C (BioGRID) [PMID 18775313]; NSUN2 (IntAct/BioGRID) [PMID 21145461]; NTRK1 (BioGRID) [PMID 25921289]; NUAK1 (BioGRID) [PMID 24785407]; NUDT1 (IntAct/BioGRID) [PMID 21145461]; NUDT16L1 (IntAct/BioGRID) [PMID 21145461]; NUDT5 (BioGRID) [PMID 22863883]; NUDT7 (IntAct/BioGRID) [PMID 21145461]; NXF1 (IntAct/BioGRID) [PMID 21145461]; OBSL1 (DIP) [PMID 21572988].